15833844-Table1S
Homo sapiens, Harmonizome dataset GeneSigDB Published Gene Signatures

Study: PMID:15833844
Link: http://genesigdb.org/genesigdb/signaturedetail.jsp?signatureId=15833844-Table1S
Set type: PubMedID
Association: gene-PubMedID associations by PubMedID of publication reporting gene signature
Measurement: association by data aggregation

Genes (172):
ABCC3 ADGRE5 ADK AHR AKR1B10 AKR1C2 AKR7A2 ALDH3A2 ALDH3B2 ALDH7A1 ANXA1 ANXA10 ANXA8 AQP3 ARF6 ARL4D ATP2A3 BMP2 CA2 CALML4 CAPN1 CASK CBX3 CELSR2 CLCA2
CLCA4 CLTB COTL1 CSRP2 CTNNBIP1 CTSE CXCL2 CYP3A5 DCTN3 DHRS1 DNAJA2 DSC2 DSC3 DSG3 DSP DUSP1 DUSP7 EFNB2 EMP1 ESPL1 ETS2 F3 F5 FABP5P11 FGFBP1
FGFR3 FKBP1A FMO2 FZD10 GALNT6 GNA15 GPRC5C GPX2 GPX3 GRN GSN HEXIM1 HK1 HLA-B HLA-C HLA-DRA HLA-DRB1 HLA-DRB3 HLA-G IFI35 IGFBP3 IL1B IL1R2 IL1RN IL36G
ITGA6 ITGB4 ITPR3 IVL JTB KDELR2 KDELR3 KIF4A KLK11 KLK13 KRT13 KRT14 KRT15 KRT18 KRT4 KRT5 KRT6A KRT6B LAMC2 LSM4 LTA4H LY6D LY75 LYN MAFB
MAL MET MID2 NAPA NEK2 NPEPPS PAPSS2 PARD3 PAX9 PCP4 PDIA4 PDIA5 PGAM4 PIM1 PITPNA PITX1 PLAUR PPL PPP1R3C PRDX6 PTGS1 PTN PTPRZ1 RAB11A RANBP9
RCN1 RELB RHCG RIT1 S100A12 S100A14 S100A2 S100A8 S100A9 SASH1 SERPINB1 SERPINB2 SERPINB3 SERPINB4 SFXN3 SLC6A14 SP110 SPINK5 SPRR1A SPRR1B SPRR2B SPRR2G SPRR3 TAPBP TBX3
TCF7L2 TFAP2C TFPI TIAM1 TIMP1 TMEM97 TMPRSS11D TMPRSS11E TNFRSF6B TNFSF13 TOM1 TPD52L1 TPX2 TRIM13 TRIM16L TRIM29 TSPAN8 TUBB2B TUBB6 VAMP3 VSNL1 YBX3
